Compounds and their targets, Probes & Drugs
Organism: Homo sapiens

PD177772: MAOA (biochemical pActivity 4.56); MAOB (biochemical pActivity 7.32)
WAY-620147: MAOA (biochemical pActivity 4.58); MAOB (biochemical pActivity 4.26)
AZOBENZENE: MAOA (biochemical pActivity 4.64); MAOB (biochemical pActivity 5.58)
SU-4942: MAOA (biochemical pActivity 4.74)
PD180680: MAOA (biochemical pActivity 4.74)
PIPERIC ACID: MAOA (biochemical pActivity 4.74); MAOB (biochemical pActivity 4.87)
PD216967: MAOA (biochemical pActivity 4.74); MAOB (biochemical pActivity 5.37)
PD184545: MAOA (biochemical pActivity 4.75); MAOB (biochemical pActivity 4.43)
PD230597: MAOA (biochemical pActivity 4.76; cellular pActivity 4.75); MAOB (biochemical pActivity 6.15; cellular pActivity 6.16)
PD180654: MAOA (biochemical pActivity 4.78); MAOB (biochemical pActivity 4.89)
PD177781: MAOA (biochemical pActivity 4.79); MAOB (biochemical pActivity 5.42)
PD005117: MAOA (biochemical pActivity 4.8); MAOB (biochemical pActivity 7.0)
PD179959: MAOA (biochemical pActivity 4.8); NISCH (biochemical pActivity 8.3); MAOB (biochemical pActivity 4.49)
ALANYL GLUTAMINE: MAOA (biochemical pActivity 4.82)
PD182916: MAOA (biochemical pActivity 4.82)
PD187296: MAOA (biochemical pActivity 4.84); MAOB (biochemical pActivity 4.65)
PD179805: MAOA (biochemical pActivity 4.87)
PD186700: MAOA (biochemical pActivity 4.87)
PD187186: MAOA (biochemical pActivity 4.87); MAOB (biochemical pActivity 5.65)
PHENOXYPROPAZINE: MAOA (biochemical pActivity 4.89); PTGS1 (biochemical pActivity 6.42); MAOB (inhibitor; drug target)
PD181249: MAOA (biochemical pActivity 4.91)
PD182775: MAOA (biochemical pActivity 4.92)
PD134756: MAOA (biochemical pActivity 4.92); MAOB (covalent; biochemical pActivity 6.75)
RN 1 dihydrochloride: MAOA (biochemical pActivity 4.96); KDM1A (biochemical pActivity 7.52); MAOB (biochemical pActivity 5.05)
RN-1 dihydrochloride: MAOA (biochemical pActivity 4.96); MAOB (biochemical pActivity 5.05); KDM1A (biochemical pActivity 7.52)
GW-275919: MAOA (biochemical pActivity 4.96); MAOB (biochemical pActivity 6.7); LOX (biochemical pActivity 4.52)
Benzyl(2-pyridyl)amine: MAOA (biochemical pActivity 4.97); MAOB (biochemical pActivity 4.01)
PD181471: MAOA (biochemical pActivity 4.99); MAOB (biochemical pActivity 4.11)
PD186725: MAOA (biochemical pActivity 5.0)
PD187560: MAOA (biochemical pActivity 5.0)
PD188656: MAOA (biochemical pActivity 5.0); MAOB (biochemical pActivity 4.7)
AGN1135: MAOA (biochemical pActivity 5.01); MAOB (biochemical pActivity 6.22)
(+/-)-2-(4'-Ethoxyphenyl)thiomorpholine: MAOA (biochemical pActivity 5.02); MAOB (biochemical pActivity 5.68)
PD217847: MAOA (biochemical pActivity 5.02; cellular pActivity 5.03); MAOB (cellular pActivity 6.07)
(+/-)-2-Phenylthiomorpholin-5-one: MAOA (biochemical pActivity 5.04); MAOB (biochemical pActivity 5.02)
TEDIZOLID: MAOA (biochemical pActivity 5.06); MAOB (biochemical pActivity 5.24)
PD180249: MAOA (biochemical pActivity 5.1); MAOB (biochemical pActivity 6.7)
SEMBRAGILINE: MAOA (biochemical pActivity 5.11; cellular pActivity 5.41); MAOB (biochemical pActivity 7.8; cellular pActivity 8.23)
PD182262: MAOA (biochemical pActivity 5.14)
PD187297: MAOA (biochemical pActivity 5.16); MAOB (biochemical pActivity 4.61)
